Pathway: BIOCARTA_CSK_PATHWAY
Species: Homo sapiens
Database: MSigDB C2, Enrichment Map gene sets

Genes (16):
- ADCY1 (adenylate cyclase 1)
- CD3D (CD3 delta subunit of T-cell receptor complex)
- CD3E (CD3 epsilon subunit of T-cell receptor complex)
- CD3G (CD3 gamma subunit of T-cell receptor complex)
- CREBBP (CREB binding lysine acetyltransferase)
- CSK (C-terminal Src kinase)
- HLA-DRB1 (major histocompatibility complex, class II, DR beta 1)
- HLA-DRB3 (major histocompatibility complex, class II, DR beta 3)
- HLA-DRB4 (major histocompatibility complex, class II, DR beta 4)
- HLA-DRB5 (major histocompatibility complex, class II, DR beta 5)
- LCK (LCK proto-oncogene, Src family tyrosine kinase)
- PRKACG (protein kinase cAMP-activated catalytic subunit gamma)
- PRKAR1A (protein kinase cAMP-dependent type I regulatory subunit alpha)
- PRKAR1B (protein kinase cAMP-dependent type I regulatory subunit beta)
- PTPRC (protein tyrosine phosphatase receptor type C)
- ZAP70 (zeta chain of T cell receptor associated protein kinase 70)
